GO term: ADP binding
Species: Arabidopsis thaliana
Database: Gene Ontology annotations
Description: Binding to ADP, adenosine 5'-diphosphate.
Identifier: GO:0043531
Synonyms: adenosine 5'-diphosphate binding; adenosine diphosphate binding
Parent terms: is a adenyl ribonucleotide binding; is a anion binding
Aspect: molecular function
Evidence codes: IBA biological aspect of ancestor; IDA direct assay; IEA electronic annotation

Genes annotated directly (3):
- AT5G18200 (putative galactose-1-phosphate uridyltransferase): enables, IDA PMID:16519510
- ZWI (kinesin-like calmodulin-binding protein (ZWICHEL)): enables, IDA PMID:19416847
- RCA (rubisco activase): enables, IDA PMID:16822862

Genes annotated directly: enables, IEA (166):
AT1G63360 SUMM2 AT5G45060 AT1G66090 AT1G58602 RPP1 AT4G16920 AT1G72850 AT2G17050 AT5G40090 AT5G45440 AT3G25510 SNC1 AT4G19510 AT1G58390 AT1G62630 AT4G27220 WRR4 AT4G16960 AT5G46260 AT5G18360 AT5G41540 AT1G56520 AT5G46270 AT5G45200
RFL1 RPS4 CSA1 AT5G40910 AT1G53350 AT1G61180 RLM3 AT3G46710 AT5G18350 AT5G45210 RRS1 AT4G09420 AT1G31540 AT3G44400 AT5G45490 AT4G19500 AT5G41550 RPP8 RPP5 AT1G27170 ADR1 WRKY19 AT4G14370 AT5G66910 RLM1
AT4G19520 AT4G19060 AT5G47250 AT4G14610 AT3G51570 AT5G38850 AT4G09360 AT5G48620 AT5G35450 AT1G72910 AT1G63740 AT1G12290 AT5G66900 AT5G49140 AT5G48780 AT4G36150 AT5G05400 AT1G72840 AT5G56220 AT1G63880 AT5G46450 AT3G46730 LAZ5 AT5G47260 AT3G44670
DAR4 AT4G16900 AT5G43730 AT4G36140 AT4G08450 AT1G52660 AT1G61190 AT5G41750 AT1G50180 AT1G63730 AT1G72870 AT4G09430 AT4G27190 AT4G19530 RPM1 AT1G17600 AT3G51560 AT1G63350 AT3G04220 AT5G46510 AT1G72950 AT5G22690 AT5G63020 AT5G45230 AT1G17610
AT5G45240 AT5G58120 RPP13 AT5G17970 AT1G27180 AT1G72940 AT3G14470 AT1G58400 AT1G59218 TTR1 AT1G58848 AT4G16940 AT5G17680 AT1G61310 AT4G12010 TAO1 ADR1-L3 AT1G58807 AT3G15700 AT1G58410 AT5G38340 AT1G63860 ZAR1 RPS6 ADR1-L1
AT3G04210 AT1G72890 AT3G44630 AT1G15890 AT2G17060 RPS2 AT5G36930 AT5G48770 AT1G63870 DAR5 AT4G19050 AT4G10780 AT4G11170 ADR1-L2 AT2G16870 AT1G72860 AT1G61300 AT5G46490 RPS5 AT5G43740 AT1G56540 AT5G38350 AT5G51630 AT1G59124 AT5G41740
AT1G51480 AT1G63750 AT1G72900 LOV1 AT3G14460 AT1G65850 AT1G69550 AT5G40060 CW9 AT5G11250 RPP4 AT4G23440 AT5G46520 AT1G59780 AT5G18370 AT5G40100

Genes annotated directly: enables, IBA (6):
- atp1 (ATPase subunit 1)
- AT2G07698 (ATPase, F1 complex, alpha subunit protein)
- PGK (phosphoglycerate kinase)
- atpA (ATP synthase CF1 alpha subunit)
- PGK1 (phosphoglycerate kinase 1)
- AT1G56190 (Phosphoglycerate kinase family protein)
